# PMC5259899-13287 2016 455 MOESM2 ESM.xlsx-Down-regulated-Unnamed 2

Organism: Homo sapiens
Source: Enrichr library Rummagene signatures
Set type: gene sets mined from supplementary tables of open-access papers
Resource: https://rummagene.com/

Labelled down (304):
ACSS1 ACTA1 ADGRA1 AGPAT3 AHR AKAP7 ALOX15 ANGPTL1 ANKDD1B ANKRD29 ANKRD63 ANO1 APOL1 APOL2 AQP4 ARHGEF16 ARSG ATP6V0E2 AXDND1 AXL BCAM BTBD8 C1QTNF1 CADM4 CADPS2
CAGE1 CALCRL CAPN6 CCDC13 CCDC24 CCDC88B CCKBR CCR7 CDCP1 CFD CFTR CLCN1 CLDN3 CLDN6 CLEC14A CLEC18A CLEC18B CLEC18C CNTN3 CNTNAP2 COBL COL12A1 COL7A1 CPXM2 CPZ
CRACR2A CRACR2B DBNDD2 DCLK2 DDIT4L DGKK DHRS2 DOCK3 DOP1B DPP4 DRD2 EDNRB EML5 ENPP3 ENPP5 ENTREP1 EPHA1 EPHA7 EPHB6 EPPK1 EPS8L1 ERBB3 ERN2 ESPN ESRRB
ESRRG ETS1 ETV3L EXOC6 FAM110C FAM184A FAM20A FAT3 FBLN5 FBXO2 FBXO25 FBXO44 FBXW12 FERMT1 FGA FGFR2 FOXJ1 FOXP1 FRK FUT2 FUT2BP FUT9 GALNT17 GALNT5 GAP43
GATM GCA GCNT2 GFRA3 GJB3 GLRB GNAO1 GRAMD1C GRB7 GRPR GUCA1A GUCA1ANB-GUCA1A HIVEP3 HNMT HOOK1 IKZF1 IL2RB IRX3 ITGA11 ITGA2 ITGA3 KBTBD11 KCNB1 KCNH4 KCNIP1
KCNK2 KCNK6 KCNN2 KCTD19 KIF1A KIF21A KLHDC7A KLHL36 KSR2 LAMP3 LCTL LDLRAD4 LEFTY2 LGALS12 LGR6 LMOD1 LONRF2 LRFN2 LRRN1 LUZP2 LY6H LYRM9 MACROD2 MAL2 MANSC1
MAP2 MGAT4A MICAL2 MIP MISP MLPH MMP19 MMRN1 MRO MYH14 MYH7B MYO5C NAALAD2 NBEA NFASC NFE2L3 NHSL2 NLGN4X NLGN4Y NLRP2 NLRP7 NOS1AP NPPB NPY1R NR2F2
NT5E NTRK1 NTRK3 NUAK2 OCLN OPRK1 OXCT2 PADI2 PAK3 PAPPA PARD3B PAX9 PBX1 PCDH11X PCDH11Y PCDH8 PCDHA11 PCDHAC1 PCDHB6 PDGFB PDPN PHLDA1 PHOX2A PIGZ PKHD1
PLA2G4D PLAT PLD5 PLEKHA7 PLG PLXDC2 PLXNA4 PODXL POU4F1 PRKCG PRKG1 PROM1 PRR29 PSD2 RAD9B RASAL1 RASSF2 RASSF4 RBM11 RBM47 RELB RETREG1 RHPN1 RIMKLA RIMS3
RIPOR2 RND2 RNF128 ROR1 RSPH1 RSPH4A SAMD10 SAMD12 SAMD3 SCNN1A SDCBP2 SDSL SEMA6D SERPINF2 SERTM1 SFXN3 SH3GL2 SHANK2 SLC16A9 SLC25A18 SLC44A3 SLC7A11 SLC7A4 SLC9A7 SLFN12
SLFN12L SMOC1 SNTN SOD3 SORBS2 SOX17 SP110 SPINK1 SPRED3 SRCIN1 SSTR1 SVIP SYNGR2 SYT10 TAFA2 TAGLN TAL2 TCF7L2 TDRD7 TEKT5 TENT5B TFCP2L1 THRB TJP2 TJP3
TLCD4 TLE2 TMC7 TMEFF2 TMEM106C TMEM132B TMEM132E TMEM163 TMEM178B TMEM190 TMEM255A TNC TNFRSF12A TNIK TOX2 TRIM9 TXNRD2 UGP2 USH1G VWA5A VWF WDR88 WNT7B WWC1 ZFHX2
ZMAT1 ZNF185 ZNF469 ZNF512B

Study: PMC5259899
